mitochondrial respiratory chain complex III (GO:0005750)
Caenorhabditis elegans, WormEnrichr library Coexpression Predicted GO Cellular Component 2018

Set type: genes predicted for the term from their co-expression with genes already linked to it

Genes (141):
- act-5 (Actin)
- alkb-1 (Fe2OG dioxygenase domain-containing protein)
- anmt-2 (Nicotinamide N-methyltransferase)
- asb-2 (ATP synthase F(0) complex subunit B2, mitochondrial)
- asg-1 (putative ATP synthase subunit g 1, mitochondrial)
- asg-2 (putative ATP synthase subunit g 2, mitochondrial)
- atp-5 (ATP synthase subunit d, mitochondrial)
- C14B9.10 (Complex III subunit 9)
- C16A3.5 (NADH dehydrogenase)
- C34C12.8 (GrpE protein homolog, mitochondrial)
- C43E11.9 (60S ribosome subunit biogenesis protein NIP7 homolog)
- cox-4 (Cytochrome c oxidase subunit 4)
- cox-5A (Cytochrome c oxidase subunit 5A, mitochondrial)
- cox-5B (COX5B-domain-containing protein)
- cox-6A (Cytochrome c oxidase subunit 6A, mitochondrial)
- cox-7C (Cytochrome c oxidase polypeptide VIIc)
- cri-3 (Conserved regulator of innate immunity protein 3)
- cuc-1 (Copper transport protein ATOX1)
- cyc-1 (Cytochrome c domain-containing protein)
- cyc-2.1 (Cytochrome c 2.1)
- cyn-1 (Peptidyl-prolyl cis-trans isomerase 1)
- cyn-3 (Peptidyl-prolyl cis-trans isomerase 3)
- cytb-5.1 (Cytochrome b5)
- daf-31 (N-alpha-acetyltransferase daf-31)
- dlc-2 (putative dynein light chain 2, cytoplasmic)
- ech-6 (putative enoyl-CoA hydratase, mitochondrial)
- eif-3.E (Eukaryotic translation initiation factor 3 subunit E)
- elo-2 (Long chain fatty acid elongase 2)
- etfa-1 (putative electron transfer flavoprotein subunit alpha, mitochondrial)
- etfb-1 (Electron transfer flavoprotein subunit beta)
- F37F2.2 (putative signal recognition particle 19 kDa protein)
- F54A3.5 (MICOS complex subunit Mic10)
- F56B3.11 (Mitochondrial import inner membrane translocase subunit Tim21;TIM21-like protein, mitochondrial)
- F58F12.1 (ATP synthase subunit delta, mitochondrial)
- gas-1 (putative NADH dehydrogenase)
- gcst-1 (Aminomethyltransferase)
- got-1.2 (Aspartate aminotransferase, cytoplasmic)
- gta-1 (putative 4-aminobutyrate aminotransferase, mitochondrial)
- haf-9 (ABC-type antigen peptide transporter)
- har-1 (Hemiasterlin resistant protein 1)
- hpo-18 (ATP synthase subunit epsilon, mitochondrial)
- hpo-8 (Very-long-chain (3R)-3-hydroxyacyl-CoA dehydratase hpo-8)
- idha-1 (putative isocitrate dehydrogenase)
- isp-1 (Cytochrome b-c1 complex subunit Rieske, mitochondrial)
- kdp-1 (KASH (Klarsicht/ANC-1/Syne Homology) Domain Protein)
- lbp-5 (Fatty acid-binding protein homolog 5)
- lpd-5 (NADH dehydrogenase)
- lpl-1 (Octanoyl-)
- mai-2 (ATPase inhibitor mai-2, mitochondrial)
- mce-1 (Methylmalonyl-CoA epimerase, mitochondrial)
- mev-1 (Succinate dehydrogenase cytochrome b560 subunit, mitochondrial)
- mpc-1 (putative mitochondrial pyruvate carrier 1)
- mrpl-11 (Large ribosomal subunit protein uL11m)
- mrpl-15 (Large ribosomal subunit protein uL15m)
- mrpl-16 (Large ribosomal subunit protein uL16m)
- mrpl-17 (Large ribosomal subunit protein bL17m)
- mrpl-37 (Large ribosomal subunit protein mL37)
- mrpl-47 (Large ribosomal subunit protein uL29m)
- mrpl-55 (39S ribosomal protein L55, mitochondrial)
- mrps-12 (Small ribosomal subunit protein uS12m)
- mrps-14 (Small ribosomal subunit protein uS14m)
- mrps-16 (Small ribosomal subunit protein bS16m)
- mrps-18A (28S ribosomal protein S18a, mitochondrial)
- mrps-18B (28S ribosomal protein S18-2, mitochondrial)
- mrps-23 (Small ribosomal subunit protein mS23)
- mrps-25 (Small ribosomal subunit protein mS25)
- mrps-6 (Small ribosomal subunit protein bS6m)
- mtss-1 (Single-stranded DNA-binding protein, mitochondrial)
- ndab-1 (Acyl carrier protein)
- ndua-12 (putative NADH dehydrogenase)
- ndua-2 (NADH dehydrogenase)
- ndua-5 (putative NADH dehydrogenase)
- ndua-7 (NADH dehydrogenase)
- ndua-8 (NADH dehydrogenase)
- ndub-2 (putative NADH dehydrogenase)
- ndub-3 (NADH dehydrogenase)
- ndub-5 (NADH dehydrogenase)
- ndub-8 (NADH dehydrogenase)
- nduf-5 (NADH dehydrogenase)
- nduf-6 (putative NADH dehydrogenase)
- nduf-7 (putative NADH dehydrogenase)
- ndus-8 (putative NADH dehydrogenase)
- nduv-2 (putative NADH dehydrogenase)
- nlt-1 (Non-specific lipid-transfer protein-like 1)
- nuo-2 (NADH dehydrogenase)
- nuo-6 (NADH dehydrogenase)
- oig-2 (Ig-like domain-containing protein)
- oxa-1 (Membrane insertase YidC/Oxa/ALB C-terminal domain-containing protein)
- pgk-1 (putative phosphoglycerate kinase)
- pho-1 (Intestinal acid phosphatase)
- rer-1 (Protein RER1 homolog)
- romo-1 (Reactive oxygen species modulator 1)
- rpl-11.2 (Large ribosomal subunit protein uL5B)
- rpl-22 (Large ribosomal subunit protein eL22)
- rpl-23 (Large ribosomal subunit protein uL14)
- rpl-23A.1 (Large ribosomal subunit protein uL23A)
- rpl-26 (Large ribosomal subunit protein uL24)
- rpl-27 (Large ribosomal subunit protein eL27)
- rpl-28 (Large ribosomal subunit protein eL28)
- rpl-29 (60S ribosomal protein L29)
- rpl-30 (Large ribosomal subunit protein eL30)
- rpl-31 (Large ribosomal subunit protein eL31)
- rpl-32 (60S ribosomal protein L32)
- rpl-34 (Large ribosomal subunit protein eL34)
- rpl-35 (Large ribosomal subunit protein uL29)
- rpl-36A (Large ribosomal subunit protein eL42)
- rps-13 (Small ribosomal subunit protein uS15)
- rps-15 (Small ribosomal subunit protein uS19)
- rps-15A (Ribosomal Protein, Small subunit)
- rps-19 (Small ribosomal subunit protein eS19)
- rps-26 (Small ribosomal subunit protein eS26)
- rps-27A (Ubiquitin-like protein 1)
- rsl-24D1 (putative ribosome biogenesis protein RLP24)
- sdhb-1 (Succinate dehydrogenase)
- sdhd-1 (Putative succinate dehydrogenase)
- snr-5 (putative small nuclear ribonucleoprotein F)
- sod-2 (Superoxide dismutase)
- sucl-1 (Succinate--CoA ligase)
- T02H6.11 (Cytochrome b-c1 complex subunit 7)
- T27E9.2 (Cytochrome b-c1 complex subunit 6)
- taco-1 (Transcriptional regulatory protein)
- tba-4 (Tubulin alpha chain)
- timm-23 (Mitochondrial import inner membrane translocase subunit TIM23)
- tin-10 (Mitochondrial import inner membrane translocase subunit Tim10)
- tomm-20 (Mitochondrial import receptor subunit TOM20 homolog)
- trx-2 (Thioredoxin;putative thioredoxin-2)
- ubl-5 (Ubiquitin-like protein 5)
- ucr-1 (Cytochrome b-c1 complex subunit 1, mitochondrial;Peptidase M16 C-terminal domain-containing protein)
- ucr-11 (Cytochrome b-c1 complex subunit 10)
- ufm-1 (Ubiquitin-fold modifier 1)
- vha-1 (V-type proton ATPase 16 kDa proteolipid subunit c 1)
- vha-14 (V-type proton ATPase subunit D)
- vha-17 (V-type proton ATPase subunit e)
- vha-4 (V-type proton ATPase 21 kDa proteolipid subunit c'')
- W04C9.2 (MICOS complex subunit MIC13)
- wah-1 (Pyr_redox_2 domain-containing protein)
- Y22D7AL.10 (10 kDa heat shock protein, mitochondrial)
- Y54E5A.5 (Polysaccharide biosynthesis domain-containing protein)
- Y57E12AL.6 (uncharacterized protein)
- Y82E9BR.3 (ATP synthase c subunit)
- ZK512.4 (Signal recognition particle 9 kDa protein)
